# abnormal ulna morphology

Organism: Mus musculus (genes given as human orthologs)
Source: Harmonizome dataset MPO Gene-Phenotype Associations
Set type: phenotype
Association: gene-phenotype associations from phenotyping studies of knockout mice
Measurement: association by various assays depending on phenotype

any structural anomaly of the medial and larger of the two bones of the forearm (Mammalian Phenotype Ontology, MP_0005108)

Genes (65):
- AMER1 (APC membrane recruitment protein 1)
- ANO6 (anoctamin 6)
- BMP5 (bone morphogenetic protein 5)
- BPNT2 (3'(2'), 5'-bisphosphate nucleotidase 2)
- CCN2 (cellular communication network factor 2)
- CHKB (choline kinase beta)
- COL2A1 (collagen type II alpha 1 chain)
- CPAP (centrosome assembly and centriole elongation protein)
- CREB3L1 (cAMP responsive element binding protein 3 like 1)
- ESR1 (estrogen receptor 1)
- ESR2 (estrogen receptor 2)
- EVC (EvC ciliary complex subunit 1)
- EVX2 (even-skipped homeobox 2)
- FBN1 (fibrillin 1)
- FGF10 (fibroblast growth factor 10)
- FGF18 (fibroblast growth factor 18)
- FGF9 (fibroblast growth factor 9)
- FGFR3 (fibroblast growth factor receptor 3)
- FLNB (filamin B)
- FMN1 (formin 1)
- FOXC1 (forkhead box C1)
- GDF5 (growth differentiation factor 5)
- GLI2 (GLI family zinc finger 2)
- GLI3 (GLI family zinc finger 3)
- HOXA11 (homeobox A11)
- HOXD11 (homeobox D11)
- HOXD12 (homeobox D12)
- HOXD13 (homeobox D13)
- IFT172 (intraflagellar transport 172)
- IHH (Indian hedgehog signaling molecule)
- IL6ST (interleukin 6 cytokine family signal transducer)
- INPP4B (inositol polyphosphate-4-phosphatase type II B)
- LGI4 (leucine rich repeat LGI family member 4)
- LMX1B (LIM homeobox transcription factor 1 beta)
- LNPK (lunapark, ER junction formation factor)
- LTBP1 (latent transforming growth factor beta binding protein 1)
- NABP2 (nucleic acid binding protein 2)
- NPR2 (natriuretic peptide receptor 2)
- PAPPA2 (pappalysin 2)
- PDS5B (PDS5 cohesin associated factor B)
- PHEX (phosphate regulating endopeptidase X-linked)
- PHOSPHO1 (phosphoethanolamine/phosphocholine phosphatase 1)
- PKD1 (polycystin 1, transient receptor potential channel interacting)
- PKDCC (protein kinase domain containing, cytoplasmic)
- POSTN (periostin)
- PRKG2 (protein kinase cGMP-dependent 2)
- PRRX1 (paired related homeobox 1)
- PTHLH (parathyroid hormone like hormone)
- RECK (reversion inducing cysteine rich protein with kazal motifs)
- ROR2 (ROR family WNT receptor 2)
- RUNX2 (RUNX family transcription factor 2)
- RYK (receptor like tyrosine kinase)
- SC5D (sterol-C5-desaturase)
- SFRP2 (secreted frizzled related protein 2)
- SMPD3 (sphingomyelin phosphodiesterase 3)
- SOX9 (SRY-box transcription factor 9)
- SP8 (Sp8 transcription factor)
- TBX15 (T-box transcription factor 15)
- TBX3 (T-box transcription factor 3)
- TGFB2 (transforming growth factor beta 2)
- THRA (thyroid hormone receptor alpha)
- TP63 (tumor protein p63)
- WNT5A (Wnt family member 5A)
- WNT7A (Wnt family member 7A)
- XYLT1 (xylosyltransferase 1)

Link: http://www.informatics.jax.org/searches/Phat.cgi?id=MP:0005108
